Set: SKMEL2
Species: Homo sapiens
Database: Harmonizome dataset CCLE Cell Line Gene Mutation Profiles
Set type: cell line
Association: gene-cell line associations by mutation of gene in cell line
Measurement: gene mutation by hybrid capture sequencing

Genes (138):
- TET1 (tet methylcytosine dioxygenase 1)
- TP53 (tumor protein p53)
- ROR2 (ROR family WNT receptor 2)
- PAX3 (paired box 3)
- ETV1 (ETS variant transcription factor 1)
- ADAM28 (ADAM metallopeptidase domain 28)
- GRIA3 (glutamate ionotropic receptor AMPA type subunit 3)
- NEK3 (NIMA related kinase 3)
- ADAMTS18 (ADAM metallopeptidase with thrombospondin type 1 motif 18)
- CASP8 (caspase 8)
- ADAM17 (ADAM metallopeptidase domain 17)
- CYP1B1 (cytochrome P450 family 1 subfamily B member 1)
- RHPN2 (rhophilin Rho GTPase binding protein 2)
- PDE4DIP (phosphodiesterase 4D interacting protein)
- DIABLO (diablo IAP-binding mitochondrial protein)
- CHD9 (chromodomain helicase DNA binding protein 9)
- BIRC6 (baculoviral IAP repeat containing 6)
- MYH1 (myosin heavy chain 1)
- ELAVL1 (ELAV like RNA binding protein 1)
- HSP90AA1 (heat shock protein 90 alpha family class A member 1)
- MTMR11 (myotubularin related protein 11)
- RECQL4 (RecQ like helicase 4)
- NRAS (NRAS proto-oncogene, GTPase)
- DUSP6 (dual specificity phosphatase 6)
- FASN (fatty acid synthase)
- AAK1 (AP2 associated kinase 1)
- MAML3 (mastermind like transcriptional coactivator 3)
- RPS6KL1 (ribosomal protein S6 kinase like 1)
- PPP3CA (protein phosphatase 3 catalytic subunit alpha)
- IL17RD (interleukin 17 receptor D)
- CDK10 (cyclin dependent kinase 10)
- MAP3K1 (mitogen-activated protein kinase kinase kinase 1)
- RPS6KA5 (ribosomal protein S6 kinase A5)
- CREB3L2 (cAMP responsive element binding protein 3 like 2)
- ALPK2 (alpha kinase 2)
- CIC (capicua transcriptional repressor)
- RPS6KB1 (ribosomal protein S6 kinase B1)
- KMT2C (lysine methyltransferase 2C)
- CDKL4 (cyclin dependent kinase like 4)
- FBLN5 (fibulin 5)
- MAP3K5 (mitogen-activated protein kinase kinase kinase 5)
- HAPLN1 (hyaluronan and proteoglycan link protein 1)
- TNFRSF11B (TNF receptor superfamily member 11b)
- HLF (HLF transcription factor, PAR bZIP family member)
- HNF1A (HNF1 homeobox A)
- MAP3K6 (mitogen-activated protein kinase kinase kinase 6)
- AKAP9 (A-kinase anchoring protein 9)
- EHBP1 (EH domain binding protein 1)
- TP63 (tumor protein p63)
- ADAMTS19 (ADAM metallopeptidase with thrombospondin type 1 motif 19)
- CDK11B (cyclin dependent kinase 11B)
- ATRX (ATRX chromatin remodeler)
- ALPK3 (alpha kinase 3)
- CREBBP (CREB binding lysine acetyltransferase)
- CFI (complement factor I)
- NEXMIF (neurite extension and migration factor)
- FMN2 (formin 2)
- ITPR2 (inositol 1,4,5-trisphosphate receptor type 2)
- MAP4K1 (mitogen-activated protein kinase kinase kinase kinase 1)
- INSRR (insulin receptor related receptor)
- KSR2 (kinase suppressor of ras 2)
- TRPS1 (transcriptional repressor GATA binding 1)
- PDGFRA (platelet derived growth factor receptor alpha)
- MCF2 (MCF.2 cell line derived transforming sequence)
- HECW1 (HECT, C2 and WW domain containing E3 ubiquitin protein ligase 1)
- RPL22 (ribosomal protein L22)
- MSH2 (mutS homolog 2)
- EPHB6 (EPH receptor B6)
- DYRK3 (dual specificity tyrosine phosphorylation regulated kinase 3)
- ADAM18 (ADAM metallopeptidase domain 18)
- PRAG1 (PEAK1 related, kinase-activating pseudokinase 1)
- MAPK7 (mitogen-activated protein kinase 7)
- FOXP1 (forkhead box P1)
- SGK3 (serum/glucocorticoid regulated kinase family member 3)
- EPHB2 (EPH receptor B2)
- TFR2 (transferrin receptor 2)
- CACNB2 (calcium voltage-gated channel auxiliary subunit beta 2)
- KAT7 (lysine acetyltransferase 7)
- SEPTIN6 (septin 6)
- ILK (integrin linked kinase)
- MAML1 (mastermind like transcriptional coactivator 1)
- MAP3K14 (mitogen-activated protein kinase kinase kinase 14)
- MPL (MPL proto-oncogene, thrombopoietin receptor)
- PLD1 (phospholipase D1)
- TNRC6B (trinucleotide repeat containing adaptor 6B)
- KAT6B (lysine acetyltransferase 6B)
- NR1H2 (nuclear receptor subfamily 1 group H member 2)
- STK31 (serine/threonine kinase 31)
- PIK3R1 (phosphoinositide-3-kinase regulatory subunit 1)
- EPHB1 (EPH receptor B1)
- NCAM1 (neural cell adhesion molecule 1)
- MAP3K11 (mitogen-activated protein kinase kinase kinase 11)
- TAF1L (TATA-box binding protein associated factor 1 like)
- CEP43 (centrosomal protein 43)
- ERBB4 (erb-b2 receptor tyrosine kinase 4)
- RPS6KA4 (ribosomal protein S6 kinase A4)
- TTN (titin)
- ADGRG4 (adhesion G protein-coupled receptor G4)
- TAOK3 (TAO kinase 3)
- DAB1 (DAB adaptor protein 1)
- ITGB8 (integrin subunit beta 8)
- AKAP12 (A-kinase anchoring protein 12)
- AXL (AXL receptor tyrosine kinase)
- RPS6KC1 (ribosomal protein S6 kinase C1)
- CXCL12 (C-X-C motif chemokine ligand 12)
- FLI1 (Fli-1 proto-oncogene, ETS transcription factor)
- RIMS2 (regulating synaptic membrane exocytosis 2)
- JAK1 (Janus kinase 1)
- BCR (BCR activator of RhoGEF and GTPase)
- GPR141 (G protein-coupled receptor 141)
- UBR5 (ubiquitin protein ligase E3 component n-recognin 5)
- ITGA10 (integrin subunit alpha 10)
- ALK (ALK receptor tyrosine kinase)
- PRKDC (protein kinase, DNA-activated, catalytic subunit)
- PTCH1 (patched 1)
- TRIM33 (tripartite motif containing 33)
- ZMYM2 (zinc finger MYM-type containing 2)
- MKRN3 (makorin ring finger protein 3)
- PTPRU (protein tyrosine phosphatase receptor type U)
- TENM1 (teneurin transmembrane protein 1)
- CYP1A2 (cytochrome P450 family 1 subfamily A member 2)
- NACA (nascent polypeptide associated complex subunit alpha)
- NOTCH2 (notch receptor 2)
- NFKBIA (NFKB inhibitor alpha)
- XPO4 (exportin 4)
- COL14A1 (collagen type XIV alpha 1 chain)
- CLTCL1 (clathrin heavy chain like 1)
- TEK (TEK receptor tyrosine kinase)
- PIK3C3 (phosphatidylinositol 3-kinase catalytic subunit type 3)
- CTBP2 (C-terminal binding protein 2)
- PARP1 (poly(ADP-ribose) polymerase 1)
- ROCK2 (Rho associated coiled-coil containing protein kinase 2)
- VEGFC (vascular endothelial growth factor C)
- FANCC (FA complementation group C)
- KLK7 (kallikrein related peptidase 7)
- BRD4 (bromodomain containing 4)
- GUCY2C (guanylate cyclase 2C)
- LAMA1 (laminin subunit alpha 1)
